Curated gene-disease associations, DisGeNET
Organism: Homo sapiens

SPINOCEREBELLAR ATAXIA, AUTOSOMAL RECESSIVE 14: SPTBN2
SPINOCEREBELLAR ATAXIA, AUTOSOMAL RECESSIVE 15: RUBCN
SPINOCEREBELLAR ATAXIA, AUTOSOMAL RECESSIVE 16: STUB1
SPINOCEREBELLAR ATAXIA, AUTOSOMAL RECESSIVE 17: CWF19L1
SPINOCEREBELLAR ATAXIA, AUTOSOMAL RECESSIVE 18: GRID2
SPINOCEREBELLAR ATAXIA, AUTOSOMAL RECESSIVE 2: PMPCA
SPINOCEREBELLAR ATAXIA, AUTOSOMAL RECESSIVE 20: SNX14
SPINOCEREBELLAR ATAXIA, AUTOSOMAL RECESSIVE 21: SCYL1
SPINOCEREBELLAR ATAXIA, AUTOSOMAL RECESSIVE 22: VWA3B
SPINOCEREBELLAR ATAXIA, AUTOSOMAL RECESSIVE 23: TDP2
SPINOCEREBELLAR ATAXIA, AUTOSOMAL RECESSIVE 24: UBA5
SPINOCEREBELLAR ATAXIA, AUTOSOMAL RECESSIVE 25: ATG5
SPINOCEREBELLAR ATAXIA, AUTOSOMAL RECESSIVE 26: XRCC1
SPINOCEREBELLAR ATAXIA, AUTOSOMAL RECESSIVE 3: SLC52A2, PEX6
SPINOCEREBELLAR ATAXIA, AUTOSOMAL RECESSIVE 4: VPS13D
SPINOCEREBELLAR ATAXIA, AUTOSOMAL RECESSIVE 5: ZNF592, WDR73
SPINOCEREBELLAR ATAXIA, AUTOSOMAL RECESSIVE 7: TPP1
SPINOCEREBELLAR ATAXIA, AUTOSOMAL RECESSIVE 8 (disorder): SYNE1
SPINOCEREBELLAR ATAXIA, AUTOSOMAL RECESSIVE 9: COQ8A
SPINOCEREBELLAR ATAXIA, AUTOSOMAL RECESSIVE, WITH AXONAL NEUROPATHY: TDP1
SPINOCEREBELLAR ATAXIA, X-LINKED 1: ATP2B3
SPLIT-FOOT MALFORMATION WITH MESOAXIAL POLYDACTYLY: MAP3K20
SPLIT-HAND/FOOT MALFORMATION 3: FBXW4
SPLIT-HAND/FOOT MALFORMATION 4: TP63
SPLIT-HAND/FOOT MALFORMATION 6 (disorder): WNT10B
SPONDYLOCARPOTARSAL SYNOSTOSIS SYNDROME: FLNB, MYH3
SPONDYLOCOSTAL DYSOSTOSIS 4: HES7
SPONDYLOCOSTAL DYSOSTOSIS 4, AUTOSOMAL RECESSIVE: HES7
SPONDYLOCOSTAL DYSOSTOSIS 5: TBX6
SPONDYLOCOSTAL DYSOSTOSIS 6, AUTOSOMAL RECESSIVE: RIPPLY2
SPONDYLOENCHONDRODYSPLASIA WITH IMMUNE DYSREGULATION: ACP5
SPONDYLOEPIMETAPHYSEAL DYSPLASIA, DI ROCCO TYPE: UFSP2
SPONDYLOEPIMETAPHYSEAL DYSPLASIA, FADEN-ALKURAYA TYPE: RSPRY1
SPONDYLOEPIMETAPHYSEAL DYSPLASIA, KRAKOW TYPE: SIK3
SPONDYLOEPIPHYSEAL DYSPLASIA, MAROTEAUX TYPE: TRPV4
SPONDYLOEPIPHYSEAL DYSPLASIA, STANESCU TYPE: COL2A1
SPONDYLOMETAEPIPHYSEAL DYSPLASIA, SHORT LIMB-HAND TYPE: DDR2
SPONGIFORM ENCEPHALOPATHY WITH NEUROPSYCHIATRIC FEATURES: PRNP
ST segment elevation myocardial infarction: LGALS3
STANKIEWICZ-ISIDOR SYNDROME: PSMD12
